Organism: Arabidopsis thaliana
Source: miEAA, miRBase Seed family mature

microRNAs (1):
ath-miR1888b

microRNA set: UAGGCUA
